Organism: Candida tropicalis MYA-3404
Source: Gene Ontology annotations
Aspect: biological process
Evidence codes: IEA electronic annotation

Genes annotated directly: acts upstream of or within, IEA (12):
CZF1, ZCF16, PPR1, CTRG_04539, ZCF13, AHR1, CTRG_03419, HOG1, ZCF39, CTRG_03210, STB5, ZCF8

Further genes annotated to more specific terms (54):
AFT2, ASH1, BCR1, BMH1, BRG1, CCN1, CDC24, CDC42, CEK1, CHK1, CLA4, CPH1, CPH2, CRZ1, CTA4, CTRG_01548, CTRG_02226, CYR1, FGR15, FLO8, GPA2, GRF10, HAP5, HDA1, HGC1,
ISW2, LYS14, MOB2, NDT80, NIK1, RAS1, RGD1, RIM101, ROB1, SEF1, SFL2, SKN7, SLN1, SNF2, SPT6, SRR1, SSK1, SWI1, TAC1, TEA1, TEC1, TPK2, UME6, ZCF10, ZCF29,
ZCF3, ZCF30, ZCF31, ZCF5

GO term: regulation of filamentous growth of a population of unicellular organisms in response to biotic stimulus
Any process that modulates the frequency, rate or extent of filamentous growth of a population of unicellular organisms in response to biotic stimulus.
Identifier: GO:1900443
Parent terms: is a regulation of response to biotic stimulus; is a regulation of filamentous growth of a population of unicellular organisms
Regulates: regulates filamentous growth of a population of unicellular organisms in response to biotic stimulus
Child terms with annotated genes: negative regulation of filamentous growth of a population of unicellular organisms in response to biotic stimulus (2); positive regulation of filamentous growth of a population of unicellular organisms in response to biotic stimulus (54)
